meiotic recombination: delayed
Saccharomyces cerevisiae S288C, Saccharomyces Genome Database phenotype annotations

The exchange of genetic material between non-sister chromatids in a pair of homologous chromosomes during meiosis.

Genes whose perturbation gives this phenotype (5):
- SRS2 (DNA helicase SRS2): null, homozygous diploid PMID:1327956
- SLX4 (Slx4p): null, classical genetics PMID:27172214
- PHO92 (mRNA-binding phosphate metabolism regulator): null, homozygous diploid, sporulation, meiotic double-strand breaks (DSBs) form 1 hour later and remain visible for a few additional hours  PMID:35934316
- SPO16 (Spo16p): null, homozygous diploid PMID:18297071
- IME4 (mRNA (N6-adenosine)-methyltransferase): null, homozygous diploid, sporulation, meiotic double-strand breaks (DSBs) form 1 hour later and remain visible for a few additional hours  PMID:35934316
